Organism: Homo sapiens
Source: Enrichr library Virus-Host PPI P-HIPSTer 2020
Set type: human proteins that interact, or are predicted to interact, with a virus or viral protein
Resource: http://phipster.org/

Genes (12):
YWHAZ GRB2 YWHAE CSNK2A1 EP300 NPM1 CDK2 CUL1 RB1 FN1 YWHAQ HSPA5

Set: KI polyomavirus Major capsid protein VP1
